GO term: double-stranded telomeric DNA binding
Species: Dictyostelium discoideum
Database: Gene Ontology annotations
Description: Binding to double-stranded telomere-associated DNA.
Identifier: GO:0003691
Parent terms: is a double-stranded DNA binding; is a telomeric repeat DNA binding
Aspect: molecular function
Evidence codes: IBA biological aspect of ancestor

Genes annotated directly (1):
- rad50 (DNA recombination/repair protein): enables, IBA
